Organism: Homo sapiens
Source: DisGeNET, all sources
Class: Neoplastic Process

Score below 0.1, mostly text-mined (28):
- CAV1 (caveolin 1)
- DPP4 (dipeptidyl peptidase 4)
- EGFR (epidermal growth factor receptor)
- EPAS1 (endothelial PAS domain protein 1)
- ERBB2 (erb-b2 receptor tyrosine kinase 2)
- ERBB4 (erb-b2 receptor tyrosine kinase 4)
- EWSR1 (EWS RNA binding protein 1)
- MDM2 (MDM2 proto-oncogene)
- MME (membrane metalloendopeptidase)
- MMP2 (matrix metallopeptidase 2)
- MMP3 (matrix metallopeptidase 3)
- PIK3CA (phosphatidylinositol-4,5-bisphosphate 3-kinase catalytic subunit alpha)
- PIK3CB (phosphatidylinositol-4,5-bisphosphate 3-kinase catalytic subunit beta)
- PIK3CD (phosphatidylinositol-4,5-bisphosphate 3-kinase catalytic subunit delta)
- PIK3CG (phosphatidylinositol-4,5-bisphosphate 3-kinase catalytic subunit gamma)
- PPARG (peroxisome proliferator activated receptor gamma)
- RPL7A (ribosomal protein L7a)
- VWF (von Willebrand factor)
- WNT6 (Wnt family member 6)
- MED12 (mediator complex subunit 12)
- PLAAT3 (phospholipase A and acyltransferase 3)
- PRAME (PRAME nuclear receptor transcriptional regulator)
- PAK5 (p21 (RAC1) activated kinase 5)
- SNHG12 (small nucleolar RNA host gene 12)
- AMOT (angiomotin)
- MIR132 (microRNA 132)
- MIR199B (microRNA 199b)
- MIR29A (microRNA 29a)

Disease: Primary osteosarcoma
UMLS: C4543929
